# peroxisome fission

Organism: Canis lupus familiaris
Source: Gene Ontology annotations
Aspect: biological process
Evidence codes: IBA biological aspect of ancestor; IEA electronic annotation

The division of a mature peroxisome within a cell to form two or more separate peroxisome compartments.

Genes annotated directly (2):
- PEX11A (peroxisomal biogenesis factor 11 alpha): involved in, IEA; IBA
- PEX11G (peroxisomal biogenesis factor 11 gamma): involved in, IEA; IBA

Genes annotated directly: involved in, IEA (5):
ACOT8, FIS1, PEX11B, PEX19, SEC16B

Genes annotated directly: involved in, IBA; IEA (4):
- A0A8I3P6Z7
- DNM1L (dynamin 1 like)
- LOC119868890 (dynamin-1-like protein)
- OPA1 (OPA1 mitochondrial dynamin like GTPase)

Identifier: GO:0016559
Synonyms: peroxisome division; peroxisome proliferation
Parent terms: is a organelle fission; part of peroxisome organization
